Esr1 (estrogen receptor 1 (alpha))
Mus musculus, DoRothEA

Confidence scale: A (highest, curated) to E (lowest, predicted from motifs or co-expression)

Confidence A, negative mode of regulation (9):
- Trp53 (transformation related protein 53)
- Btg2 (BTG anti-proliferation factor 2)
- Oxt (oxytocin)
- Nqo1 (NAD(P)H dehydrogenase, quinone 1)
- Ptma (prothymosin alpha)
- Cyp1a1 (cytochrome P450, family 1, subfamily a, polypeptide 1)
- Ctnnb1 (catenin beta 1)
- Cdkn1b (cyclin dependent kinase inhibitor 1B)
- Crh (corticotropin releasing hormone)

Confidence A, positive mode of regulation (140):
- Sp3 (trans-acting transcription factor 3)
- Serpine1 (serine (or cysteine) peptidase inhibitor, clade E, member 1)
- Jun (Jun proto-oncogene, AP-1 transcription factor subunit)
- Bcl2 (B cell leukemia/lymphoma 2)
- Zmynd8 (zinc finger, MYND-type containing 8)
- Serpinb9d (serine (or cysteine) peptidase inhibitor, clade B, member 9d)
- Ywhaq (tyrosine 3-monooxygenase/tryptophan 5-monooxygenase activation protein theta)
- Cldn4 (claudin 4)
- Tnip1 (TNFAIP3 interacting protein 1)
- Macrod1 (mono-ADP ribosylhydrolase 1)
- Sec61b (SEC61 translocon subunit beta)
- Serpinb9c (serine (or cysteine) peptidase inhibitor, clade B, member 9c)
- Serpinb9b (serine (or cysteine) peptidase inhibitor, clade B, member 9b)
- Pmaip1 (phorbol-12-myristate-13-acetate-induced protein 1)
- Ncoa1 (nuclear receptor coactivator 1)
- Nr5a2 (nuclear receptor subfamily 5, group A, member 2)
- Fbln1 (fibulin 1)
- Nfib (nuclear factor I/B)
- Cdh1 (cadherin 1)
- Wnt7a (WNT family member 7A)
- Egfr (epidermal growth factor receptor)
- Trh (thyrotropin releasing hormone)
- Angptl4 (angiopoietin-like 4)
- Ctsd (cathepsin D)
- Krt19 (keratin 19)
- Igfbp4 (insulin-like growth factor binding protein 4)
- Nrf1 (nuclear respiratory factor 1)
- Trim16 (tripartite motif-containing 16)
- Akt1 (Akt serine/threonine kinase 1)
- Ret (ret proto-oncogene)
- Ccn5 (cellular communication network factor 5)
- Ren1 (renin 1 structural)
- Ebag9 (estrogen receptor-binding fragment-associated gene 9)
- Erg (ETS transcription factor)
- Chat (choline O-acetyltransferase)
- Greb1 (gene regulated by estrogen in breast cancer protein)
- Sparc (secreted acidic cysteine rich glycoprotein)
- Hoxa10 (homeobox A10)
- Adora1 (adenosine A1 receptor)
- Cav1 (caveolin 1, caveolae protein)
- Pofut1 (protein O-fucosyltransferase 1)
- Ccnd1 (cyclin D1)
- Fbln2 (fibulin 2)
- Hspb1 (heat shock protein family B (small) member 1)
- Vegfa (vascular endothelial growth factor A)
- Plac1 (placental specific protein 1)
- Igf1 (insulin-like growth factor 1)
- Lgals8 (lectin, galactose binding, soluble 8)
- Nos3 (nitric oxide synthase 3, endothelial cell)
- Fosl1 (fos-like antigen 1)
- Pparg (peroxisome proliferator activated receptor gamma)
- Nol3 (nucleolar protein 3 (apoptosis repressor with CARD domain))
- Abcg3 (ATP binding cassette subfamily G member 3)
- Tgfa (transforming growth factor alpha)
- Kdr (kinase insert domain protein receptor)
- Ppard (peroxisome proliferator activator receptor delta)
- Serpinb9g (serine (or cysteine) peptidase inhibitor, clade B, member 9g)
- Mmp13 (matrix metallopeptidase 13)
- Cyp19a1 (cytochrome P450, family 19, subfamily a, polypeptide 1)
- Smarca2 (SWI/SNF related BAF chromatin remodeling complex subunit ATPase 2)
- Tnfrsf11b (tumor necrosis factor receptor superfamily, member 11b (osteoprotegerin))
- Src (src proto-oncogene, non-receptor tyrosine kinase)
- Esrra (estrogen related receptor, alpha)
- Arid5b (AT-rich interaction domain 5B)
- Atp2b4 (ATPase, Ca++ transporting, plasma membrane 4)
- Serpinb9f (serine (or cysteine) peptidase inhibitor, clade B, member 9f)
- Pbx1 (pre B cell leukemia homeobox 1)
- Atp2b2 (ATPase, Ca++ transporting, plasma membrane 2)
- Tfap2c (transcription factor AP-2, gamma)
- Gsn (gelsolin)
- Itgb1 (integrin beta 1 (fibronectin receptor beta))
- Itga2 (integrin alpha 2)
- Runx2 (runt related transcription factor 2)
- Krt18 (keratin 18)
- Egf (epidermal growth factor)
- Cryz (crystallin, zeta)
- Socs3 (suppressor of cytokine signaling 3)
- Cyp1b1 (cytochrome P450, family 1, subfamily b, polypeptide 1)
- Kat2b (K(lysine) acetyltransferase 2B)
- Avp (arginine vasopressin)
- Nek6 (NIMA (never in mitosis gene a)-related expressed kinase 6)
- Nid2 (nidogen 2)
- Tff1 (trefoil factor 1)
- Foxc1 (forkhead box C1)
- Fos (Fos proto-oncogene, AP-1 transcription factor subunit)
- Ltf (lactotransferrin)
- Ar (androgen receptor)
- Tsc22d3 (TSC22 domain family, member 3)
- Cebpb (CCAAT/enhancer binding protein beta)
- Cct6b (chaperonin containing TCP1 subunit 6B)
- Slc8a1 (solute carrier family 8 (sodium/calcium exchanger), member 1)
- E2f1 (E2F transcription factor 1)
- Akt2 (Akt serine/threonine kinase 2)
- Slc8a2 (solute carrier family 8 (sodium/calcium exchanger), member 2)
- Spata2 (spermatogenesis associated 2)
- Mdm2 (MDM2 proto-oncogene)
- Apoa1 (apolipoprotein A-I)
- Zfhx3 (zinc finger homeobox 3)
- Notch2 (notch 2)
- Ncoa3 (nuclear receptor coactivator 3)
- Cxcl12 (C-X-C motif chemokine ligand 12)
- Sp1 (trans-acting transcription factor 1)
- Pgr (progesterone receptor)
- Cad (carbamoyl-phosphate synthetase 2, aspartate transcarbamylase, and dihydroorotase)
- Mb (myoglobin)
- Blm (Bloom syndrome, RecQ like helicase)
- C3 (complement component 3)
- Cd86 (CD86 antigen)
- Gadd45g (growth arrest and DNA-damage-inducible 45 gamma)
- Cdkn1a (cyclin dependent kinase inhibitor 1A)
- Atp2b1 (ATPase, Ca++ transporting, plasma membrane 1)
- Bmp6 (bone morphogenetic protein 6)
- Serpinb9e (serine (or cysteine) peptidase inhibitor, clade B, member 9e)
- Axin2 (axin 2)
- Stat5a (signal transducer and activator of transcription 5A)
- Tyms (thymidylate synthase)
- Slc8a3 (solute carrier family 8 (sodium/calcium exchanger), member 3)
- Mta3 (metastasis associated 3)
- Tac2 (tachykinin 2)
- Capn2 (calpain 2)
- Bcl9 (B cell CLL/lymphoma 9)
- Junb (jun B proto-oncogene, AP-1 transcription factor subunit)
- B4galnt2 (beta-1,4-N-acetyl-galactosaminyl transferase 2)
- Myc (Myc proto-oncogene, bHLH transcription factor)
- Serpinb9h (serine (or cysteine) peptidase inhibitor, clade B, member 9h)
- Por (cytochrome p450 oxidoreductase)
- Edn3 (endothelin 3)
- Myb (Myb proto-oncogene, transcription factor)
- Ptprg (protein tyrosine phosphatase receptor type G)
- Crhbp (corticotropin releasing hormone binding protein)
- Tert (telomerase reverse transcriptase)
- F12 (coagulation factor XII (Hageman factor))
- Serpinb9 (serine (or cysteine) peptidase inhibitor, clade B, member 9)
- Krt15 (keratin 15)
- Rara (retinoic acid receptor, alpha)
- Cav2 (caveolin 2)
- Prl (prolactin)
- Foxo1 (forkhead box O1)
- Grin2d (glutamate receptor, ionotropic, NMDA2D (epsilon 4))
- Pelp1 (proline, glutamic acid and leucine rich protein 1)
